Compound: PD148145
Species: Homo sapiens
Database: Probes & Drugs

Targets (7):
- HPGD (15-hydroxyprostaglandin dehydrogenase): biochemical pActivity 4.65
- FBXO3 (F-box protein 3): biochemical pActivity 4.7
- ALDH1A1 (aldehyde dehydrogenase 1 family member A1): biochemical pActivity 4.7
- KDM4E (lysine demethylase 4E): biochemical pActivity 4.6
- MAPT (microtubule associated protein tau): biochemical pActivity 4.4
- TGR: biochemical pActivity 4.3
- HTT (huntingtin): biochemical pActivity 6.0
